Organism: Homo sapiens
Source: ChEA3 tissue library, endocrine glands
Content: genes co-expressed with the factor in samples of this tissue

Co-expressed genes (300):
RP11-123K3.4, ACOT6, BMS1P7, CASP8AP2, ZNF550, RP11-451G4.2, CDR1, IGHE, ULK4P2, UCHL3, ANKFN1, PRIM2, HAPSTR1, CTD-2666L21.1, TUBA3C, RP11-213G2.1, CEP164P1, CD99P1, PPP1R2, GUCY2C, C16orf82, CTD-2547E10.6, RP11-146B14.1, CH17-472G23.1, MRPL35P3,
RP11-15H20.8, AC009120.3, PPP1R2B, MCHR2, RP11-794P6.2, RNY4P13, ADAM7, CXorf51B, RPSAP41, RP5-937E21.8, BP-2171C21.2, NBPF5P, CALML3, SLC25A24P1, ADAM20P1, RP11-403I13.4, RP11-382B18.5, RP11-402G3.3, RP11-322N21.2, RP11-303G3.6, ZBTB32, ANKRD62P1, DDN, XXBAC-BPG32J3.20, DEFB109D,
HSFY2, RP1-172N19.1, RP11-23J9.6, RP11-84A14.6, CCDC179, AC096579.13, ADAM5, FAM236A, XX-FW81066F1.2, TP53TG3, ULK4P1, DEFB109B, UGT2B17, TEX12, GLUD1P2, BMS1P3, DEFB109A, BMS1P21, ENPP7P4, H3-4, RP11-249L12.1, RNASE11, TRBV27, RP11-495P10.10, BMS1P4,
RP11-402G3.5, ULK4P3, RP11-369J21.13, PPP1R2P1, PDXDC2P, RP11-343C2.7, RP11-262H14.11, CAPN3, ZNF705A, RP11-104H15.12, SAA2-SAA4, CTD-2285G11.1, TSSK1B, RP5-905H7.10, CATSPERZ, OR2C3, ZNF705EP, ZNF518A, ENPP7P3, ENPP7P1, GS1-259H13.13, RP11-96L14.8, RP11-73B2.6, TDH, CTD-2313N18.7,
DCAF8L2, RP3-465N24.5, HCG27, MMP12, PARP4P3, RP11-141C7.2, CLDN34, RPS21P4, CSPG4P10, PGBD4P3, TEX21P, RP11-23J9.7, RP11-368M16.7, TRGV2, PRB3, IDI2, MBL1P, PPP1R2P2, PLA2G15, GREP1, KCNN3, PRSS51, RP11-15B24.3, TRPC5OS, SMURF2P1,
SPINK7, ST7, IFNG, AC092835.2, OR10R2, CDIPTOSP, LDC1P, RP11-508N22.9, SYNM, VPS11, RP11-295P9.13, OFD1P6Y, AC098826.5, BP-2189O9.2, LMAN1L, COCH, IFITM4P, PFN1P4, MRLN, AC005779.2, RP11-645C24.4, ANTXRL, RP11-266K4.1, RP11-204M4.2, CFAP99,
KIZ, RPL23AP1, AC010547.9, AC007875.2, RP11-403F21.4, CYP4F25P, LY6L, RP11-113D6.10, ALX3, ATE1OSP, TUBA3D, TPTE, RP11-613H2.1, ATXN3L, ALG1L2, RNF2P1, PFN1P6, TRGV3, OR6E1P, PARGP1, RP11-322E11.6, SDHAP1, RP11-206L10.8, OR10R3P, RP11-141C7.5,
RP11-903H12.5, PDZK1P1, PDPK2P, MT1X, RP11-55J15.2, RIOX1, DNAJB8, RPSAP65, TAOK1, KIAA0040, MIPEPP3, CCDC150P1, SCAMP1, RP11-553K23.2, RP11-746M1.2, GOLGA8M, MED28P7, CST13P, NBPF4, CLEC12B, ANTXRLP1, RP11-131M6.1, RP11-551L14.8, STRIP1, AC090958.5,
CTD-2134P3.2, INHCAP, IL21, AL450992.6, RP11-119D9.4, TRGV4, PFN1P3, RBBP4P2, H3P4, RBMY1A1, C1QTNF9, RP11-236F9.2, RP11-702H23.2, SPEM1, ANKRD18DP, CCPG1, PRM2, RP11-106M3.2, CXorf49, CXorf49B, TMEM202, LA16C-306E5.2, MGAM2, AF011889.5, RP11-1223D19.2,
KLRA1P, KCNJ10, RP11-407P15.1, REP15, RP11-1223D19.1, CMTM2, CSPG4P11, RP11-506K19.1, AC007272.3, RP11-248C1.3, ANOS2P, RP11-77K12.5, XXBAC-BPG181B23.6, AC131097.4, RNASE2, RP13-33H18.1, TTC4P1, PTCHD3P1, LILRA3, RP11-157L3.6, ADAD2, MICE, FXYD6-FXYD2, OR7E12P, DEFB131A,
RP11-574K11.31, RPL23AP51, ZNF512, RPL23AP87, AC213203.1, AP005242.1, RP11-885B4.2, FRG2KP, CR848007.2, RP11-504P24.3, RP11-419C5.2, DPYS, TMED11P, GS1-600G8.4, RNASE4, ZNF267, ZP3RP, RP11-408E5.4, RP11-403P17.5, LBX1, MAL2, RP11-50E11.2, ADGRG3, RP11-815J4.6, ATG9B,
DES, MAFA, SSPN, RP11-392E22.5, ZCCHC18, RP11-672F9.1, C1QTNF9B, HMGB1P35, RP13-210D15.4, PLGLB2, RP11-274B21.2, OR6F1, RP11-100G15.10, DDIT4L, ATP8A2P1, UBXN8, RP11-605P22.1, IQCF5, AC023908.1, TSSK2, SEC22B, OR7E101P, MT1DP, TPTE2P1, ACSM5P1

Transcription factor: ZNF761 (zinc finger protein 761)
